regulation of lipid biosynthetic process
Gallus gallus, Gene Ontology annotations

Any process that modulates the frequency, rate or extent of the chemical reactions and pathways resulting in the formation of lipids.

Identifier: GO:0046890
Synonyms: regulation of lipid anabolism; regulation of lipid biosynthesis; regulation of lipid formation; regulation of lipid synthesis; regulation of lipogenesis
Parent terms: is a regulation of biosynthetic process; is a regulation of lipid metabolic process
Regulates: regulates lipid biosynthetic process
Child terms with annotated genes: regulation of triglyceride biosynthetic process (6); regulation of fatty acid biosynthetic process (23); positive regulation of lipid biosynthetic process (41); regulation of steroid biosynthetic process (39); negative regulation of lipid biosynthetic process (26); regulation of phospholipid biosynthetic process (7); regulation of sphingolipid biosynthetic process (7); regulation of retinoic acid biosynthetic process (1)
Aspect: biological process
Evidence codes: IBA biological aspect of ancestor; IEA electronic annotation; ISS sequence or structural similarity

Genes annotated directly (4):
- MID1IP1 (MID1 interacting protein 1): involved in, IBA
- THRSP (thyroid hormone responsive): involved in, IBA
- PCK1 (phosphoenolpyruvate carboxykinase 1): involved in, IEA; ISS
- LOC101748650 (protein SOGA2-like): involved in, IBA

Further genes annotated to more specific terms (84):
- A0A8V0X8L8
- ABCA2 (ATP binding cassette subfamily A member 2)
- ABCD2 (ATP binding cassette subfamily D member 2)
- ABCG1 (ATP binding cassette subfamily G member 1)
- ABCG4 (ATP binding cassette subfamily G member 4)
- ACSL3 (acyl-CoA synthetase long chain family member 3)
- ANGPTL4 (angiopoietin like 4)
- APOA4 (apolipoprotein A4)
- APOA5 (apolipoprotein A5)
- AQP8 (aquaporin 8)
- ASAH1 (N-acylsphingosine amidohydrolase (acid ceramidase) 1)
- ASXL3 (additional sex combs like 3, transcriptional regulator)
- BMP2 (bone morphogenetic protein 2)
- BMP5 (bone morphogenetic protein 5)
- BMP6 (bone morphogenetic protein 6)
- BRCA1 (BRCA1 DNA repair associated)
- C7orf50 (C7orf50 homolog)
- CD74 (CD74 molecule)
- CHP1 (calcineurin like EF-hand protein 1)
- CYP7A1 (cytochrome P450 family 7 subfamily A member 1)
- DCAF5 (DDB1 and CUL4 associated factor 5)
- DGKH (diacylglycerol kinase eta)
- DGKQ (diacylglycerol kinase theta)
- DKK3 (dickkopf WNT signaling pathway inhibitor 3)
- EIF6 (eukaryotic translation initiation factor 6)
- ELOVL5 (ELOVL fatty acid elongase 5)
- ENPP7 (ectonucleotide pyrophosphatase/phosphodiesterase 7)
- ERLIN1 (ER lipid raft associated 1)
- ERLIN2 (ER lipid raft associated 2)
- FAM120C (family with sequence similarity 120C)
- FANCD2OS (FANCD2 opposite strand)
- FGF1 (fibroblast growth factor 1)
- FGF19 (fibroblast growth factor 19)
- FGFR4 (fibroblast growth factor receptor 4)
- FSHB (follicle stimulating hormone beta subunit)
- GIP (gastric inhibitory polypeptide)
- GLTP (glycolipid transfer protein)
- GNAI1 (G protein subunit alpha i1)
- GPER1 (G protein-coupled estrogen receptor 1)
- GPRC6A (G protein-coupled receptor class C group 6 member A)
- H6PD (hexose-6-phosphate dehydrogenase (glucose 1-dehydrogenase))
- INFG (interferon gamma)
- INSIG1 (insulin induced gene 1)
- KAT2B (lysine acetyltransferase 2B)
- LOC112532644 (steroidogenic acute regulatory protein, mitochondrial-like)
- LPCAT3 (lysophosphatidylcholine acyltransferase 3)
- LPGAT1 (lysophosphatidylglycerol acyltransferase 1)
- MAPK3 (mitogen-activated protein kinase 3)
- MBTPS2 (membrane bound transcription factor peptidase, site 2)
- MC2R (melanocortin 2 receptor)
- MLXIPL (MLX interacting protein like)
- MTOR (mechanistic target of rapamycin)
- NFKB1 (nuclear factor kappa B subunit 1)
- NR1D1 (nuclear receptor subfamily 1 group D member 1)
- NR1H3 (nuclear receptor subfamily 1 group H member 3)
- ORMDL1 (ORMDL sphingolipid biosynthesis regulator 1)
- ORMDL2 (ORMDL sphingolipid biosynthesis regulator 2)
- ORMDL3 (ORMDL sphingolipid biosynthesis regulator 3)
- PAQR3 (progestin and adipoQ receptor family member 3)
- PDK4 (pyruvate dehydrogenase kinase 4)
- PIBF1 (progesterone immunomodulatory binding factor 1)
- PITPNM1 (phosphatidylinositol transfer protein membrane associated 1)
- PITPNM2 (phosphatidylinositol transfer protein membrane associated 2)
- PLCH2 (phospholipase C eta 2)
- PPARA (peroxisome proliferator activated receptor alpha)
- PRMT3 (protein arginine methyltransferase 3)
- PROX1 (prospero homeobox 1)
- REST (RE1 silencing transcription factor)
- RFWD2 (ring finger and WD repeat domain 2)
- SAMD8 (sterile alpha motif domain containing 8)
- SCAP (SREBF chaperone)
- SCARB1 (scavenger receptor class B member 1)
- SIK1 (salt inducible kinase 1)
- SIRT1 (sirtuin 1)
- SIRT2 (sirtuin 2)
- SIRT4 (sirtuin 4)
- SLC45A3 (solute carrier family 45 member 3)
- SREBF1 (sterol regulatory element binding transcription factor 1)
- SREBF2 (sterol regulatory element binding transcription factor 2)
- SRSF1 (serine and arginine rich splicing factor 1)
- STAR (steroidogenic acute regulatory protein)
- UBR4 (ubiquitin protein ligase E3 component n-recognin 4)
- WDTC1 (WD and tetratricopeptide repeats 1)
- WNT4 (Wnt family member 4)
